# presumptive capitellum

Organism: Drosophila melanogaster
Source: Alliance of Genome Resources curated wild-type expression

Central region of the haltere disc that develops into the capitellum.

Genes expressed here (11):
- cnc (cap-n-collar): (wandering third instar larval stage, immunohistochemistry) PMID:16414040
- Cyp310a1 (Cytochrome P450 310a1): (wandering third instar larval stage, RNA in situ) PMID:16414040
- ds (dachsous): (third instar larval stage, RNA in situ) PMID:7601355
- ex (expanded): (third instar larval stage, in situ reporter) PMID:21483663
- fj (four-jointed): (third instar larval stage, in situ reporter) PMID:21483663
- fz (frizzled): (third instar larval stage, in situ reporter) PMID:21483663
- peg (pegasus): (wandering third instar larval stage, RNA in situ) PMID:16414040
- Rbfox1 (RNA-binding Fox protein 1): (wandering third instar larval stage, RNA in situ) PMID:15533826; (wandering third instar larval stage, in situ reporter) PMID:15533826
- rn (rotund): (third instar larval stage, in situ reporter)
- tkv (thickveins): (third instar larval stage, in situ reporter) PMID:17045257
- Ubx (Ultrabithorax): (third instar larval stage, in situ reporter) PMID:16971094; (third instar larval stage, immunohistochemistry) PMID:16971094

Identifier: FBbt:00014784
Synonyms: haltere pouch
Parent terms: is a anlage; is a cuboidal/columnar epithelium; part of haltere disc
